Organism: Mus musculus
Source: miEAA, GO Annotations indirect mature

microRNAs (55):
- mmu-miR-377-3p
- mmu-miR-665-3p
- mmu-miR-1306-5p
- mmu-miR-466l-5p
- mmu-miR-466i-5p
- mmu-miR-677-5p
- mmu-miR-667-3p
- mmu-miR-297a-5p
- mmu-miR-28a-5p
- mmu-miR-3968
- mmu-miR-694
- mmu-miR-764-5p
- mmu-miR-425-5p
- mmu-miR-190b-5p
- mmu-miR-466d-5p
- mmu-miR-708-5p
- mmu-miR-298-5p
- mmu-miR-466h-5p
- mmu-miR-743b-3p
- mmu-miR-466n-5p
- mmu-miR-9-5p
- mmu-miR-1900
- mmu-miR-369-3p
- mmu-miR-181a-5p
- mmu-miR-136-5p
- mmu-miR-466k
- mmu-miR-692
- mmu-miR-212-3p
- mmu-miR-466j
- mmu-miR-3078-5p
- mmu-miR-190a-5p
- mmu-miR-124-3p
- mmu-miR-17-5p
- mmu-miR-669m-5p
- mmu-miR-1954
- mmu-miR-709
- mmu-miR-219a-5p
- mmu-miR-483-5p
- mmu-miR-3102-5p
- mmu-miR-1199-5p
- mmu-miR-188-5p
- mmu-miR-743a-3p
- mmu-miR-546
- mmu-miR-362-5p
- mmu-miR-466h-3p
- mmu-miR-340-5p
- mmu-miR-3089-5p
- mmu-miR-466m-5p
- mmu-miR-3966
- mmu-miR-132-3p
- mmu-miR-374c-5p
- mmu-miR-1195
- mmu-miR-494-3p
- mmu-miR-15a-5p
- mmu-miR-149-5p

microRNA set: fatty acid elongation, monounsaturated fatty acid (GO:0034625)
